Organism: Homo sapiens
Source: Harmonizome dataset GeneRIF Biological Term Annotations
Set type: biological term
Association: gene-biological term associations from literature-supported statements describing functions of genes
Measurement: association by literature curation

Genes (25):
CYSLTR2, F2RL1, TLR1, PRKCA, PRKCE, CLEC6A, IL10, EGLN1, CTSL, VEGFA, PLA2G5, CYSLTR1, GPR17, SLC22A6, GGT1, EDNRB, PLA2G4A, TLR2, STAT1, NFU1, LILRA2, LTC4S, IL4, SLC26A5, PLA2G10

Gene set: cysteinyl
